protein localization to plasma membrane
Mus musculus, Gene Ontology annotations

A process in which a protein is transported to, or maintained in, a specific location in the plasma membrane.

Identifier: GO:0072659
Parent terms: is a protein localization to membrane; is a protein localization to cell periphery
Child terms with annotated genes: protein localization to T-tubule (1); Golgi to plasma membrane protein transport (36); maintenance of protein location in plasma membrane (3); endosome to plasma membrane protein transport (20); protein transport from ciliary membrane to plasma membrane (3)
Aspect: biological process
Evidence codes: IBA biological aspect of ancestor; IDA direct assay; IEA electronic annotation; IGI genetic interaction; IMP mutant phenotype; ISO sequence orthology; ISS sequence or structural similarity

Genes annotated directly (79):
- Wdr72 (WD repeat domain 72): acts upstream of or within, IMP (has input Slc24a4) PMID:26247047 | involved in, IBA
- Bsg (basigin): acts upstream of or within, ISO | involved in, ISS; ISO; IEA
- Ap3b1 (adaptor-related protein complex 3, beta 1 subunit): involved in, IMP (occurs in fibroblast; has input Lamp1) PMID:16760431
- Cav3 (caveolin 3): acts upstream of or within, IMP PMID:16455755; IMP (occurs in cell of skeletal muscle; occurs in skeletal muscle tissue) PMID:19380584
- Itgb1bp1 (integrin beta 1 binding protein 1): involved in, ISS; IEA
- Zdhhc2 (zinc finger, DHHC domain containing 2): involved in, IMP PMID:21343290; ISO; IEA
- Rab13 (RAB13, member RAS oncogene family): involved in, ISS; ISO; IEA
- Lama5 (laminin, alpha 5): acts upstream of or within, IMP PMID:11507772
- Pdzk1 (PDZ domain containing 1): involved in, IMP PMID:17990980; IBA
- Ehd2 (EH-domain containing 2): involved in, IDA PMID:21177873; IBA
- Frmd8 (FERM domain containing 8): acts upstream of or within, IMP (has input Adam17) PMID:29897333; IMP (has input Rhbdf2) PMID:29897333
- Gpr179 (G protein-coupled receptor 179): acts upstream of or within, IDA PMID:22689652
- Slc4a1 (solute carrier family 4 (anion exchanger), member 1): acts upstream of or within, IMP (part of response to increased oxygen levels; occurs in erythrocyte) PMID:18698006
- Hsp90b1 (heat shock protein 90, beta (Grp94), member 1): involved in, IEA
- Sytl2 (synaptotagmin-like 2): acts upstream of or within, IDA (has input UniProtKB:Q684P5) PMID:24284068
- Akt2 (Akt serine/threonine kinase 2): acts upstream of or within, IGI with C2cd5 PMID:21907143
- Trarg1 (trafficking regulator of GLUT4 (SLC2A4) 1): acts upstream of or within, IMP PMID:26629404 | involved in, IDA PMID:26240143
- Zdhhc23 (zinc finger, DHHC domain containing 23): acts upstream of or within, IMP PMID:22399288 | involved in, IBA; ISO
- Ttc8 (tetratricopeptide repeat domain 8): acts upstream of or within, IMP (occurs in cochlea; has input Vangl2) PMID:25605782
- Dpp10 (dipeptidylpeptidase 10): involved in, IDA PMID:22311982
- Prkcz (protein kinase C, zeta): acts upstream of or within, IMP PMID:16455755 | involved in, IBA
- Large1 (LARGE xylosyl- and glucuronyltransferase 1): acts upstream of or within, IMP PMID:29915039
- Dennd4c (DENN domain containing 4C): involved in, IMP PMID:21454697
- Skap1 (src family associated phosphoprotein 1): acts upstream of or within, IMP PMID:17403904
- Kcnip3 (Kv channel interacting protein 3, calsenilin): involved in, IDA PMID:22311982
- P2ry1 (purinergic receptor P2Y, G-protein coupled 1): involved in, ISO; IEA
- Tm9sf5 (transmembrane 9 superfamily member 5): acts upstream of or within, IDA (occurs in oocyte; has input Mib2) PMID:34635817
- Ramp2 (receptor (calcitonin) activity modifying protein 2): involved in, ISS; IBA; ISO
- Bloc1s6 (biogenesis of lysosomal organelles complex-1, subunit 6, pallidin): involved in, IMP (occurs in fibroblast; has input Lamp1) PMID:16760431
- Exoc5 (exocyst complex component 5): involved in, IMP PMID:26046524
- Rap1a (Rap1a member of RAS oncogene family): involved in, ISS; IEA
- Rab10 (RAB10, member RAS oncogene family): involved in, IMP PMID:17403373; IMP PMID:22908308
- Map7 (microtubule-associated protein 7): involved in, IDA PMID:14517216
- Bag4 (BCL2-associated athanogene 4): involved in, IDA (has input Cyth2) PMID:21712384
- Sptbn1 (spectrin beta, non-erythrocytic 1): involved in, IMP (has input Cdh1) PMID:17620337; IBA; IEA; ISO
- Actn2 (actinin alpha 2): involved in, IMP (part of fetal cardiomyocyte; has input Kcnn2) PMID:19815520; IEA; ISO
- Fcho2 (FCH domain only 2): involved in, IMP PMID:20448150
- Mesd (mesoderm development LRP chaperone): involved in, IDA PMID:12581525
- Fyb1 (FYN binding protein 1): acts upstream of or within, IMP PMID:17403904 | involved in, IBA
- Flna (filamin, alpha): involved in, IMP (has input Kcnn2; occurs in fetal cardiomyocyte) PMID:24951510; ISO
- Rab8a (RAB8A, member RAS oncogene family): involved in, ISS; ISO; IEA
- Tpbg (trophoblast glycoprotein): acts upstream of or within, IMP PMID:20376365
- Ypel4 (yippee like 4): acts upstream of or within, IMP (occurs in erythrocyte; has input Slc4a1) PMID:34354145
- Rac1 (Rac family small GTPase 1): acts upstream of or within, IDA PMID:23184663
- Dpp6 (dipeptidylpeptidase 6): involved in, IDA PMID:22311982
- Cln3 (CLN3 lysosomal/endosomal transmembrane protein, battenin): acts upstream of or within, IMP PMID:24792215
- Emp2 (epithelial membrane protein 2): involved in, IDA PMID:12189152
- Atp2c2 (ATPase, Ca++ transporting, type 2C, member 2): acts upstream of or within, IMP PMID:23840669
- C2cd5 (C2 calcium-dependent domain containing 5): acts upstream of or within, IGI with Akt2 PMID:21907143; IMP PMID:21907143 | involved in, IBA
- Wdr24 (WD repeat domain 24): acts upstream of or within, ISO (has input Akt1) PMID:31915252
- Ank3 (ankyrin 3, epithelial): involved in, IDA (has input Scn8a) PMID:11724816; IMP PMID:16525039; IMP (has input Cdh1) PMID:17620337; ISS; 3 more
- Ift20 (intraflagellar transport 20): acts upstream of or within, IMP (occurs in cochlea; has input Vangl2) PMID:25605782
- Zdhhc4 (zinc finger, DHHC domain containing 4): acts upstream of or within, ISO | involved in, IEA; ISO
- Tmem88 (transmembrane protein 88): involved in, ISS (has input Dvl1); IEA; ISO
- Fgf13 (fibroblast growth factor 13): involved in, IMP PMID:21817159; IMP (occurs in regular ventricular cardiac myocyte; has input Scn5a; has end location sarcolemma) PMID:21817159
- Tspan33 (tetraspanin 33): involved in, IMP (occurs in erythrocyte; has input Adam10) PMID:23035126; IBA; IEA; ISO
- Arl6ip5 (ADP-ribosylation factor-like 6 interacting protein 5): acts upstream of or within negative effect, IMP PMID:22210510
- Kcnb1 (potassium voltage gated channel, Shab-related subfamily, member 1): involved in, ISS; ISO; IEA
- Palm (paralemmin): involved in, IDA PMID:18287537
- Cdh1 (cadherin 1): involved in, IDA PMID:7806582; ISO
- Tesc (tescalcin): involved in, ISS; IBA; ISO
- Flot1 (flotillin 1): acts upstream of or within, IMP PMID:16455755 | involved in, IBA; IEA; ISO
- Sesn2 (sestrin 2): acts upstream of or within, ISO (has input Akt1) PMID:31915252
- Sptbn4 (spectrin beta, non-erythrocytic 4): acts upstream of or within, IMP PMID:20962009 | involved in, IMP (occurs in peripheral nervous system; occurs in cerebral cortex) PMID:11807096
- Dchs1 (dachsous cadherin related 1): acts upstream of or within, IMP PMID:26258302 | involved in, IMP (occurs in mitral valve leaflet; has input Cdh2) PMID:26258302
- Zfyve27 (zinc finger, FYVE domain containing 27): involved in, IEA; ISS; IBA; ISO
- Pals1 (protein associated with LIN7 1, MAGUK family member): involved in, IBA; ISO; IEA
- Ehd3 (EH-domain containing 3): acts upstream of or within, IMP (occurs in ON-bipolar cell; occurs in heart) PMID:20489164; ISO | involved in, IBA
- Ank2 (ankyrin 2, brain): acts upstream of or within, IGI with UniProtKB:Q9NZN3 PMID:20489164; IMP PMID:20489164; IMP PMID:20610380 | involved in, IMP (has input Cacna1d; occurs in sinoatrial node) PMID:18832177; IMP (has input Kcnj11; causally upstream of positive regulation of potassium ion import across plasma membrane) PMID:19805355; IMP (occurs in cardiac muscle cell) PMID:20610380; IMP (has input Cacna1d; occurs in cardiac muscle tissue of atrium; occurs in cardiac muscle cell) PMID:21859974; 2 more
- Errfi1 (ERBB receptor feedback inhibitor 1): acts upstream of or within, IMP PMID:22136853
- Rhbdf2 (rhomboid 5 homolog 2): acts upstream of or within, IMP (has input Adam17) PMID:29897333
- Inpp5k (inositol polyphosphate 5-phosphatase K): involved in, IDA PMID:21938401
- Zdhhc22 (zinc finger, DHHC-type containing 22): acts upstream of or within, IMP PMID:22399288 | involved in, IEA; ISO
- Fcer1g (Fc receptor, IgE, high affinity I, gamma polypeptide): acts upstream of or within, IDA PMID:17543387 | involved in, ISO
- Wdr59 (WD repeat domain 59): acts upstream of or within, ISO (has input Akt1) PMID:31915252
- Epb41l3 (erythrocyte membrane protein band 4.1 like 3): involved in, IMP (has input Sptbn1; occurs in neuron) PMID:21966409
- Sco1 (SCO1 cytochrome c oxidase assembly protein): acts upstream of or within, IMP (occurs in heart; has input Slc31a1) PMID:28973536
- Gpr158 (G protein-coupled receptor 158): acts upstream of or within, IDA PMID:22689652 | involved in, IDA (has input Rgs7) PMID:25792749; IEA; ISO
- Myo5a (myosin VA): involved in, IMP PMID:22908308

Genes annotated directly: involved in, IBA (9):
- Nherf2 (NHERF family PDZ scaffold protein 2)
- Pram1 (PML-RAR alpha-regulated adaptor molecule 1)
- Hycc2 (hyccin PI4KA lipid kinase complex subunit 2)
- Prph2 (peripherin 2)
- Nherf4 (NHERF family PDZ scaffold protein 4)
- Ehd4 (EH-domain containing 4)
- Ehd1 (EH-domain containing 1)
- Fyb2 (FYN binding protein 2)
- Prkci (protein kinase C, iota)

Genes annotated directly: involved in, ISS; ISO (4):
Cacnb3, Cacnb2, Kcnb2, Kcnip4

Genes annotated directly: involved in, IBA; IEA; ISO (7):
Ramp3 Pkp2 Nherf1 Pacs1 Zdhhc7 Flot2 Mrap2

Genes annotated directly: involved in, ISO (19):
Adipoq, Ager, Anxa2, Cask, Gak, Ikbkb, Kat2a, Lrp6, Myo1f, Nfasc, Pacsin1, Pgap2, Prkg2, Rab34, Rock2, Scp2, Slmap, Smurf1, Stxbp1

Genes annotated directly: involved in, IEA; ISO (26):
Pkp3, Abca12, Rock1, Tnfrsf1a, Jup, Zdhhc5, Tspan5, F11r, Prkaa1, Tnf, Epha2, Ptch1, Tspan14, Atp1b1, Atp1b3, Zdhhc8, Plekhf1, Crb3, Arf6, Scn3b, Ezr, Dlg1, Tspan15, Rdx, Nkd2,
S100a10

Genes annotated directly: involved in, ISS; IEA; ISO (10):
- Cd81 (CD81 antigen)
- Duoxa1 (dual oxidase maturation factor 1)
- Duoxa2 (dual oxidase maturation factor 2)
- Gas6 (growth arrest specific 6)
- Pigw (phosphatidylinositol glycan anchor biosynthesis, class W)
- Pip5k1a (phosphatidylinositol-4-phosphate 5-kinase, type 1 alpha)
- Ppil2 (peptidylprolyl isomerase (cyclophilin)-like 2)
- Rab11a (RAB11A, member RAS oncogene family)
- Tmed2 (transmembrane p24 trafficking protein 2)
- Wnk3 (WNK lysine deficient protein kinase 3)

Genes annotated directly: involved in, IBA; ISO (4):
Ramp1, Ank1, Pacs2, Mrap

Genes annotated directly: involved in, ISS; IBA; IEA; ISO (7):
Efr3a, Efr3b, Hycc1, Tmem150a, Ttc7, Ttc7b, Zdhhc3

Further genes annotated to more specific terms (52):
- Adcy6 (adenylate cyclase 6)
- Akt1 (Akt serine/threonine kinase 1)
- Amn (amnionless)
- Arfrp1 (ARF related protein 1)
- Arl6 (ADP-ribosylation factor-like 6)
- Atp6ap1 (ATPase, H+ transporting, lysosomal accessory protein 1)
- Bbs1 (Bardet-Biedl syndrome 1)
- Bbs2 (Bardet-Biedl syndrome 2)
- Blzf1 (basic leucine zipper nuclear factor 1)
- Ccdc88a (coiled coil domain containing 88A)
- Gga1 (golgi associated, gamma adaptin ear containing, ARF binding protein 1)
- Gga2 (golgi associated, gamma adaptin ear containing, ARF binding protein 2)
- Gga3 (golgi associated, gamma adaptin ear containing, ARF binding protein 3)
- Golga4 (golgin A4)
- Golga7 (golgin A7)
- Golph3 (golgi phosphoprotein 3)
- Golph3l (golgi phosphoprotein 3-like)
- Grip1 (glutamate receptor interacting protein 1)
- Grip2 (glutamate receptor interacting protein 2)
- Kif13a (kinesin family member 13A)
- Krt18 (keratin 18)
- Lpar1 (lysophosphatidic acid receptor 1)
- Lrrc7 (leucine rich repeat containing 7)
- Macf1 (microtubule-actin crosslinking factor 1)
- Mfsd8 (major facilitator superfamily domain containing 8)
- Myo5b (myosin VB)
- Nsf (N-ethylmaleimide sensitive fusion protein)
- Nsg1 (neuron specific gene family member 1)
- Optn (optineurin)
- Phaf1 (phagosome assembly factor 1)
- Prepl (prolyl endopeptidase-like)
- Rab11fip3 (RAB11 family interacting protein 3 (class II))
- Rab26 (RAB26, member RAS oncogene family)
- Rab31 (RAB31, member RAS oncogene family)
- Rab7 (RAB7, member RAS oncogene family)
- Rilpl1 (Rab interacting lysosomal protein-like 1)
- Rilpl2 (Rab interacting lysosomal protein-like 2)
- Scarb2 (scavenger receptor class B, member 2)
- Scrib (scribbled planar cell polarity)
- Snap23 (synaptosomal-associated protein 23)
- Snx27 (sorting nexin family member 27)
- Sorl1 (sortilin-related receptor, LDLR class A repeats-containing)
- Stx11 (syntaxin 11)
- Sys1 (SYS1 Golgi-localized integral membrane protein homolog (S. cerevisiae))
- Vamp2 (vesicle-associated membrane protein 2)
- Vamp3 (vesicle-associated membrane protein 3)
- Vamp4 (vesicle-associated membrane protein 4)
- Vamp5 (vesicle-associated membrane protein 5)
- Vamp7 (vesicle-associated membrane protein 7)
- Vps35 (VPS35 retromer complex component)
- Washc1 (WASH complex subunit 1)
- Wdr44 (WD repeat domain 44)
